GO term: phosphatase activity
Species: Sus scrofa
Database: Gene Ontology annotations
Description: Catalysis of the hydrolysis of a phosphoric monoester, releasing a phosphate.
Identifier: GO:0016791
Synonyms: phosphoric monoester hydrolase activity
Parent terms: is a phosphoric ester hydrolase activity
Child terms with annotated genes: acid phosphatase activity (7); alkaline phosphatase activity (4); polynucleotide 5'-phosphatase activity (2); phosphoprotein phosphatase activity (165); nucleotidase activity (12); phosphatidylglycerophosphatase activity (1); phosphoglycolate phosphatase activity (2); NADP phosphatase activity (1); carbohydrate phosphatase activity (11); pyridoxal phosphatase activity (1); 10-hydroxy-9-(phosphonooxy)octadecanoate phosphatase activity (1); bisphosphoglycerate 3-phosphatase activity (1); L-phosphoserine phosphatase activity (1); lipid phosphatase activity (18); sn-glycerol 3-phosphatase activity (1); acireductone synthase activity (1); polynucleotide 3'-phosphatase activity (1); glycerol-2-phosphatase activity (1); N-acylneuraminate-9-phosphatase activity (1); lysophosphatidic acid phosphatase activity (4); phosphocholine phosphatase activity (2); phosphoethanolamine phosphatase activity (2); inositol phosphate phosphatase activity (16); phosphatidylinositol phosphate phosphatase activity (29); 3',5'-nucleotide bisphosphate phosphatase activity (1); NADPH phosphatase activity (1); fructose-1-phosphatase activity (3); RNA 2',3'-cyclic phosphatase activity (2); RNA 2'-phosphatase activity (1); pseudouridine 5'-phosphatase activity (1)
Aspect: molecular function
Evidence codes: IBA biological aspect of ancestor; IEA electronic annotation; ISS sequence or structural similarity

Genes annotated directly (3):
- DCPH1 (damage control phosphatase 1): enables, IBA; IEA
- PPP1CB (protein phosphatase 1 catalytic subunit beta): enables, ISS
- PXYLP1 (2-phosphoxylose phosphatase 1): enables, IBA; IEA

Genes annotated directly: enables, IEA (61):
LOC100157453, LOC100522404, SYNJ2, LOC100521229, MDP1, PTEN, DUSP8, DUSP28, DUSP4, ACP3, CTDNEP1, DUSP18, DUSP26, FIG4, SACM1L, PTPRJ, INPP5A, INPP5D, ALPL, INPP5E, EPM2A, MINPP1, DUSP29, FBP1, DUSP16,
THNSL2, CTDSPL2, DUSP5, LOC100625564, INPP5J, DUSP10, DUSP15, PHOSPHO1, INPP4B, DUSP3, FBP2, OCRL, ENPP1, DUSP23, PDXP, INPP5K, DUSP11, CTDSP2, SYNJ1, PGP, PTPRM, CTDSP1, PPP5C, SSH1, PPP1CC,
DUSP13B, LOC102158609, INPP5F, SSH3, SSH2, INPP5B, NT5C, INPPL1, CTDSPL, ATP1A1, DUSP12

Genes annotated directly: enables, IBA (6):
NT5DC1, A0A287BL56, PANK4, NT5DC2, NT5DC3, PTPDC1

Genes annotated directly: enables, IEA; IBA (4):
HDHD2, LHPP, LOC100521877, PHOSPHO2

Further genes annotated to more specific terms (182):
SGPP1, NT5M, TAB1, PTPRD, PNKP, F1RWZ8, LOC100620540, PHLPP1, HDDC2, PTPRZ1, PPM1B, ACP1, MTMR1, PDP1, PLPPR5, BPNT2, INPP4A, G6PC1, CDC14B, BPNT1, PGAM5, PHPT1, PIP4P2, EYA1, SSU72,
INPP1, PTPRV, ACP5, F1RF65, PLPP2, PTPN6, PLPPR1, NT5C1A, SGPP2, PTPRO, DUSP6, LOC100739485, PHLPP2, PPP1R3E, PTPN13, PTPRB, PPP1R3D, TIMM50, PTPRA, PPM1F, TNS3, ACP6, PPM1D, PTPN11, DNAJC6,
EYA4, PTPN18, PLPP4, TNS1, PPP1CA, PTPRE, PPM1L, PLPP7, PTPMT1, PTPN4, PPM1N, PTPN1, PTPN2, PALD1, A0A4X1STL2, MTMR8, DUSP1, PTPRT, PPM1M, RNGTT, PTP4A1, TNS2, PTPN23, MTMR3, RPRD1A,
PTPN20, PTPRG, PPP3CA, A0A4X1VCV5, CDC25B, PTPRN2, DUSP19, PP2D1, PTPN3, PLPP1, PDP2, PLPPR2, NT5C1B, GAK, ACP4, I3LCL5, MTMR2, IMPA2, CDC14A, EYA2, PLPPR4, PTPRU, EPHX2, PPP3CC, DUSP14,
IMPA1, MTM1, NOCT, PLPP5, PPEF2, PTPRR, F1RF63, A0A286ZWC1, PSPH, PPM1J, LPIN1, PPA1, PTPRC, A0A8W4FAN2, PPM1A, ENOPH1, UBASH3B, PPEF1, ACP7, PIP4P1, PLPP6, PPM1G, TIGAR, RIPK1, NANP,
DUSP22, RPRD1B, NT5C2, PPP2CA, PPP2R1A, ACP2, MTMR14, DUSP2, CTDP1, DUSP9, PTPN22, POC1A, PTPN21, PTPN12, ANGEL1, EYA3, NT5C3A, MTMR7, ILKAP, PPP4C, NT5E, PPM1K, RPAP2, LPIN2, PTPN9,
NT5DC4, LPIN3, PPM1H, PPP3CB, HTT, PPP6C, BCKDK, PLPP3, PPTC7, LCK, PLPPR3, PPP2CB, PTPRH, PTPN5, PPM1E, PTPN7, CDC25C, ANGEL2, PFKFB1, PTPN14, G6PC2, CDKN3, G6PC3, CDC25A, PTPRQ,
APTX, PTPRK, UBLCP1, PTPRF, MTMR4, STYXL2, PFKFB2
